microRNA set: Cep97
Species: Mus musculus
Database: miEAA, miRTarBase mature

microRNAs (31):
mmu-miR-10a-5p, mmu-miR-10b-5p, mmu-miR-1195, mmu-miR-1199-5p, mmu-miR-124-3p, mmu-miR-129-5p, mmu-miR-139-5p, mmu-miR-1896, mmu-miR-1929-5p, mmu-miR-1932, mmu-miR-216b-5p, mmu-miR-3082-5p, mmu-miR-3089-5p, mmu-miR-339-5p, mmu-miR-450a-5p, mmu-miR-466b-3p, mmu-miR-466c-3p, mmu-miR-466p-3p, mmu-miR-5098, mmu-miR-5121, mmu-miR-5135, mmu-miR-665-3p, mmu-miR-669b-5p, mmu-miR-669d-5p, mmu-miR-694,
mmu-miR-698-3p, mmu-miR-703, mmu-miR-706, mmu-miR-744-5p, mmu-miR-759, mmu-miR-804
